Organism: Escherichia coli K-12
Source: Gene Ontology annotations
Aspect: biological process
Evidence codes: EXP inferred from experiment; IBA biological aspect of ancestor; IDA direct assay; IEA electronic annotation; IGI genetic interaction; IMP mutant phenotype

Genes annotated directly (15):
- acrA (multidrug efflux pump membrane fusion lipoprotein AcrA): acts upstream of or within, IGI with EcoCyc:EG11704 PMID:7651136; IMP PMID:9098046
- acrB (multidrug efflux pump RND permease AcrB): involved in, IGI with EcoCyc:EG11703 PMID:7651136
- acrD (multidrug efflux pump RND permease AcrD): involved in, IMP PMID:12937021
- emrA (multidrug efflux pump membrane fusion protein EmrA): acts upstream of or within, EXP PMID:11566977; EXP PMID:9098046 | involved in, IBA; IEA
- emrB (multidrug efflux pump membrane subunit EmrB): involved in, EXP PMID:11566977; EXP PMID:9098046; IEA
- emrK (tripartite efflux pump membrane fusion protein EmrK): acts upstream of or within, IMP PMID:10923791 | involved in, IBA; IEA
- emrY (tripartite efflux pump membrane subunit EmrY): acts upstream of or within, IMP PMID:10923791 | involved in, IEA
- mdtA (multidrug efflux pump membrane fusion protein MdtA): acts upstream of or within, IMP PMID:11566977; IMP PMID:12107133
- mdtB (multidrug efflux pump RND permease subunit MdtB): involved in, IMP PMID:11566977; IMP PMID:12107133
- mdtC (multidrug efflux pump RND permease subunit MdtC): involved in, IMP PMID:11566977; IMP PMID:12107133
- mdtE (multidrug efflux pump membrane fusion protein MdtE): acts upstream of or within, IMP PMID:11566977; IMP PMID:12949086
- mdtF (multidrug efflux pump RND permease MdtF): acts upstream of or within, IMP PMID:11566977; IMP PMID:12949086
- mdtM: involved in, IDA PMID:24684269; IMP PMID:24684269
- tolC (outer membrane channel TolC): acts upstream of or within, IMP PMID:8824631
- ygiS (putative deoxycholate binding periplasmic protein): acts upstream of or within, IDA PMID:25534751

GO term: bile acid and bile salt transport
The directed movement of bile acid and bile salts into, out of or within a cell, or between cells, by means of some agent such as a transporter or pore.
Identifier: GO:0015721
Parent terms: is a lipid transport; is a monocarboxylic acid transport; is a organic hydroxy compound transport
